Organism: Homo sapiens
Source: DSigDB
Evidence: text mining of abstracts

Genes named with it (9):
- ALB (albumin): PMID 22820874, 21413067, 21435811, 22268784, 22839679, 21597394
- CST3 (cystatin C): PMID 23194995, 24825263, 20534217, 21700821, 21575920, 23129724
- CYREN (cell cycle regulator of NHEJ): PMID 21332947, 24900467, 21141934, 21461972, 21778310, 22575171
- EGF (epidermal growth factor): PMID 20150261, 22736376, 23525982, 23525982, 21220136, 24506198
- EGFR (epidermal growth factor receptor): PMID 21392985, 22137850, 23357082, 24597752, 23454247, 23454247
- ERBB2 (erb-b2 receptor tyrosine kinase 2): PMID 21455310, 22137850, 22907419, 22736376, 23615858, 23525982
- F3 (coagulation factor III, tissue factor): PMID 24183610, 22678751, 22388013, 23799506, 21708099
- RAPGEF5 (Rap guanine nucleotide exchange factor 5): PMID 24362651, 23977660, 21700821, 22139722, 22053631, 23723578
- SLC7A1 (solute carrier family 7 member 1): PMID 25004747, 19757103, 22824865, 21741475, 21059758

Compound: Pentetic acid
